# cellular response to cholesterol (GO:0071397)

Organism: Homo sapiens
Source: miEAA, GO Annotations indirect mature

microRNAs (114):
hsa-miR-1-3p, hsa-miR-106b-5p, hsa-miR-122-5p, hsa-miR-1227-5p, hsa-miR-1236-3p, hsa-miR-1238-3p, hsa-miR-1249-3p, hsa-miR-1252-3p, hsa-miR-125b-5p, hsa-miR-126-3p, hsa-miR-1277-5p, hsa-miR-128-1-5p, hsa-miR-128-2-5p, hsa-miR-130b-3p, hsa-miR-130b-5p, hsa-miR-17-5p, hsa-miR-181a-2-3p, hsa-miR-183-5p, hsa-miR-190a-3p, hsa-miR-197-3p, hsa-miR-202-3p, hsa-miR-20a-3p, hsa-miR-20a-5p, hsa-miR-20b-5p, hsa-miR-21-5p,
hsa-miR-2116-3p, hsa-miR-212-3p, hsa-miR-218-5p, hsa-miR-221-3p, hsa-miR-2278, hsa-miR-26a-5p, hsa-miR-2861, hsa-miR-29b-3p, hsa-miR-29c-3p, hsa-miR-3124-3p, hsa-miR-32-5p, hsa-miR-3200-5p, hsa-miR-324-5p, hsa-miR-326, hsa-miR-329-3p, hsa-miR-331-3p, hsa-miR-335-5p, hsa-miR-338-3p, hsa-miR-362-3p, hsa-miR-3646, hsa-miR-3686, hsa-miR-410-3p, hsa-miR-422a, hsa-miR-424-5p, hsa-miR-4279,
hsa-miR-4424, hsa-miR-4436b-5p, hsa-miR-449b-3p, hsa-miR-4530, hsa-miR-4640-5p, hsa-miR-4682, hsa-miR-4691-3p, hsa-miR-4691-5p, hsa-miR-4726-5p, hsa-miR-4742-3p, hsa-miR-4753-3p, hsa-miR-4768-5p, hsa-miR-4778-5p, hsa-miR-4786-5p, hsa-miR-495-3p, hsa-miR-500b-3p, hsa-miR-5011-5p, hsa-miR-505-3p, hsa-miR-5092, hsa-miR-514a-3p, hsa-miR-514b-3p, hsa-miR-519d-3p, hsa-miR-548a-3p, hsa-miR-548ar-3p, hsa-miR-548az-3p,
hsa-miR-548c-3p, hsa-miR-548e-3p, hsa-miR-548f-3p, hsa-miR-5571-5p, hsa-miR-5582-3p, hsa-miR-561-3p, hsa-miR-5688, hsa-miR-580-5p, hsa-miR-601, hsa-miR-6083, hsa-miR-6165, hsa-miR-628-3p, hsa-miR-6501-3p, hsa-miR-6509-3p, hsa-miR-6515-3p, hsa-miR-670-3p, hsa-miR-6749-3p, hsa-miR-6762-5p, hsa-miR-6792-3p, hsa-miR-6817-3p, hsa-miR-6833-3p, hsa-miR-6844, hsa-miR-6845-5p, hsa-miR-6873-3p, hsa-miR-6881-3p,
hsa-miR-7-5p, hsa-miR-7110-3p, hsa-miR-7158-5p, hsa-miR-8064, hsa-miR-8076, hsa-miR-8485, hsa-miR-877-3p, hsa-miR-92a-3p, hsa-miR-92b-3p, hsa-miR-93-5p, hsa-miR-940, hsa-miR-95-5p, hsa-miR-99a-3p, hsa-miR-99b-3p
